# pontocerebellar hypoplasia type 15

Organism: Homo sapiens
Source: Rat Genome Database disease ontology annotations
Evidence codes: IAGP association of genotype and phenotype

A pontocerebellar hypoplasia that has material basis in homozygous or compound heterozygous mutation in the CDC40 gene on chromosome 6q21.

Genes annotated directly (1):
- CDC40 (cell division cycle 40): IAGP from OMIM; IAGP from ClinVar PMID:25741868

Identifier: DOID:0112326
Synonyms: PCH15
Parent terms: is a autosomal recessive disease; is a pontocerebellar hypoplasia
